Organism: Homo sapiens
Source: DSigDB
Evidence: PubChem bioassay activity

Targets (1):
- STK33 (serine/threonine kinase 33)

Compound: latrunculin B
